microRNA set: ADNP
Species: Homo sapiens
Database: miEAA, NPInter mature

microRNAs (55):
hsa-miR-103a-2-5p hsa-miR-107 hsa-miR-1226-3p hsa-miR-125b-2-3p hsa-miR-1267 hsa-miR-1272 hsa-miR-1282 hsa-miR-1284 hsa-miR-1301-3p hsa-miR-1323 hsa-miR-138-2-3p hsa-miR-186-3p hsa-miR-18a-3p hsa-miR-18b-3p hsa-miR-196a-3p hsa-miR-2052 hsa-miR-27b-3p hsa-miR-28-3p hsa-miR-29b-2-5p hsa-miR-3065-3p hsa-miR-3120-3p hsa-miR-3133 hsa-miR-3140-3p hsa-miR-3156-5p hsa-miR-3163
hsa-miR-3186-3p hsa-miR-325 hsa-miR-328-3p hsa-miR-361-3p hsa-miR-373-3p hsa-miR-377-3p hsa-miR-421 hsa-miR-4328 hsa-miR-433-3p hsa-miR-449c-3p hsa-miR-466 hsa-miR-509-3p hsa-miR-548a-3p hsa-miR-548e-3p hsa-miR-548f-3p hsa-miR-548m hsa-miR-548n hsa-miR-548o-3p hsa-miR-548x-3p hsa-miR-556-3p hsa-miR-577 hsa-miR-592 hsa-miR-597-5p hsa-miR-603 hsa-miR-609
hsa-miR-616-3p hsa-miR-653-5p hsa-miR-708-3p hsa-miR-767-3p hsa-miR-889-3p
